# non-Langerhans-cell histiocytosis

Organism: Xenopus laevis
Source: Alliance of Genome Resources disease annotations
Evidence codes: IEA electronic annotation

A histiocytosis that is characterized by the accumulation of histiocytes that do not meet the phenotypic criteria for the diagnosis of Langerhans cells.

Associated genes (3):
- prf1.L (perforin 1 L homeolog): implicated via orthology, IEA based on PRF1 (Hsa)
- rab27a.L (RAB27A, member RAS oncogene family L homeolog): implicated via orthology, IEA based on RAB27A (Hsa)
- rab27a.S (RAB27A, member RAS oncogene family S homeolog): implicated via orthology, IEA based on RAB27A (Hsa)

Further genes annotated to more specific terms (20):
- mlph.S (melanophilin S homeolog)
- myo5a.S (myosin VA S homeolog)
- slc29a3.L (solute carrier family 29 (equilibrative nucleoside transporter), member 3 L homeolog)
- npc1.L (NPC intracellular cholesterol transporter 1 L homeolog)
- stx11.L (syntaxin 11 L homeolog)
- il18.L (interleukin 18 gene 1 L homeolog)
- rc3h1.S (ring finger and CCCH-type domains 1 S homeolog)
- slc29a3.S (solute carrier family 29 (equilibrative nucleoside transporter), member 3 S homeolog)
- myo5a.L (myosin VA L homeolog)
- mlph.L (melanophilin L homeolog)
- il18.S (interleukin 18 gene 1 S homeolog)
- stx11.S (syntaxin 11 S homeolog)
- smpd1.L (sphingomyelin phosphodiesterase 1 L homeolog)
- npc2.L (Niemann-Pick disease, type C2 L homeolog)
- npc2.S (Niemann-Pick disease, type C2 S homeolog)
- rc3h1.L (ring finger and CCCH-type domains 1 L homeolog)
- unc13d.L (unc-13 homolog D L homeolog)
- apoe.S (apolipoprotein E S homeolog)
- apoe.L (apolipoprotein E L homeolog)
- stxbp2.L (syntaxin binding protein 2 L homeolog)

Identifier: DOID:4330
Synonyms: Xanthoma Disseminatum
Parent terms: is a histiocytosis
Child terms with annotated genes: hemophagocytic lymphohistiocytosis (15); Niemann-Pick disease (4); sea-blue histiocytosis (2); Sinus Histiocytosis (2)
